GO term: phosphatase activity
Species: Canis lupus familiaris
Database: Gene Ontology annotations
Description: Catalysis of the hydrolysis of a phosphoric monoester, releasing a phosphate.
Identifier: GO:0016791
Synonyms: phosphoric monoester hydrolase activity
Parent terms: is a phosphoric ester hydrolase activity
Child terms with annotated genes: acid phosphatase activity (8); alkaline phosphatase activity (2); polynucleotide 5'-phosphatase activity (4); phosphoprotein phosphatase activity (157); nucleotidase activity (15); phosphatidylglycerophosphatase activity (1); phosphoglycolate phosphatase activity (2); NADP phosphatase activity (1); carbohydrate phosphatase activity (11); pyridoxal phosphatase activity (2); 10-hydroxy-9-(phosphonooxy)octadecanoate phosphatase activity (1); bisphosphoglycerate 3-phosphatase activity (1); L-phosphoserine phosphatase activity (1); thiamine phosphate phosphatase activity (1); lipid phosphatase activity (18); sn-glycerol 3-phosphatase activity (1); acireductone synthase activity (1); polynucleotide 3'-phosphatase activity (1); N-acylneuraminate-9-phosphatase activity (2); lysophosphatidic acid phosphatase activity (5); phosphocholine phosphatase activity (1); phosphoethanolamine phosphatase activity (1); inositol phosphate phosphatase activity (15); phosphatidylinositol phosphate phosphatase activity (28); 3',5'-nucleotide bisphosphate phosphatase activity (1); NADPH phosphatase activity (1); fructose-1-phosphatase activity (1); RNA 2',3'-cyclic phosphatase activity (1); RNA 2'-phosphatase activity (1); pseudouridine 5'-phosphatase activity (1)
Aspect: molecular function
Evidence codes: IBA biological aspect of ancestor; IEA electronic annotation; ISS sequence or structural similarity

Genes annotated directly (6):
- DCPH1 (damage control phosphatase 1): enables, IBA; IEA
- HDHD2 (haloacid dehalogenase like hydrolase domain containing 2): enables, IEA; IBA
- PHOSPHO2 (phosphatase, orphan 2): enables, IEA; IBA
- PPP1CA (protein phosphatase 1 catalytic subunit alpha): enables, IEA; ISS
- PUDP (pseudouridine 5'-phosphatase): enables, IEA; IBA
- PXYLP1 (2-phosphoxylose phosphatase 1): enables, IBA; IEA

Genes annotated directly: enables, IEA (55):
- SYNJ1 (synaptojanin 1)
- FIG4 (FIG4 phosphoinositide 5-phosphatase)
- CTDSPL2 (CTD small phosphatase like 2)
- DUSP5 (dual specificity phosphatase 5)
- INPP5J (inositol polyphosphate-5-phosphatase J)
- DUSP29 (dual specificity phosphatase 29)
- SSH3 (slingshot protein phosphatase 3)
- SYNJ2 (synaptojanin 2)
- THNSL2 (threonine synthase like 2)
- MINPP1 (multiple inositol-polyphosphate phosphatase 1)
- NANP (N-acetylneuraminic acid phosphatase)
- PDXP (pyridoxal phosphatase)
- LOC480264 (magnesium-dependent phosphatase 1)
- LHPP (phospholysine phosphohistidine inorganic pyrophosphate phosphatase)
- CTDSP1 (CTD small phosphatase 1)
- INPPL1 (inositol polyphosphate phosphatase like 1)
- DUSP18 (dual specificity phosphatase 18)
- CTDNEP1 (CTD nuclear envelope phosphatase 1)
- CTDSP2 (CTD small phosphatase 2)
- EPHX2 (epoxide hydrolase 2)
- PTEN (phosphatase and tensin homolog)
- ALPL (alkaline phosphatase, biomineralization associated)
- DUSP10 (dual specificity phosphatase 10)
- SSH1 (slingshot protein phosphatase 1)
- ALPI (alkaline phosphatase, intestinal)
- LOC606856 (phosphatidylinositol 3,4,5-trisphosphate 3-phosphatase TPTE2)
- OCRL (OCRL inositol polyphosphate-5-phosphatase)
- NT5C (5', 3'-nucleotidase, cytosolic)
- DUSP12 (dual specificity phosphatase 12)
- FBP1 (fructose-bisphosphatase 1)
- SACM1L (SAC1 like phosphatidylinositide phosphatase)
- A0A8I3PCY4
- DUSP26 (dual specificity phosphatase 26)
- DUSP13B (dual specificity phosphatase 13B)
- ACP6 (acid phosphatase 6, lysophosphatidic)
- FRA10AC1 (FRA10A associated CGG repeat 1)
- SSH2 (slingshot protein phosphatase 2)
- ACP4 (acid phosphatase 4)
- DUSP3 (dual specificity phosphatase 3)
- INPP5A (inositol polyphosphate-5-phosphatase A)
- PTPRJ (protein tyrosine phosphatase receptor type J)
- INPP5B (inositol polyphosphate-5-phosphatase B)
- ACP2 (acid phosphatase 2, lysosomal)
- ACP3 (acid phosphatase 3)
- FBP2 (fructose-bisphosphatase 2)
- DUSP15 (dual specificity phosphatase 15)
- PHOSPHO1 (phosphoethanolamine/phosphocholine phosphatase 1)
- DUSP23 (dual specificity phosphatase 23)
- DUSP16 (dual specificity phosphatase 16)
- INPP5E (inositol polyphosphate-5-phosphatase E)
- PGP (phosphoglycolate phosphatase)
- INPP5K (inositol polyphosphate-5-phosphatase K)
- INPP5F (inositol polyphosphate-5-phosphatase F)
- INPP5D (inositol polyphosphate-5-phosphatase D)
- DUSP11 (dual specificity phosphatase 11)

Genes annotated directly: enables, IBA (5):
NT5DC1, NT5DC2, NT5DC3, PANK4, PTPDC1

Further genes annotated to more specific terms (180):
A0A8I3N0Q9, A0A8I3NJH8, A0A8I3NNM4, A0A8I3PB68, A0A8I3PBV0, A0A8I3PWM5, A0A8I3PXN5, A0A8I3PZN5, ACP1, ACP5, ACP7, ANGEL2, APTX, BPNT1, BPNT2, CDC14A, CDC14B, CDC25A, CDC25B, CDC25C, CDKN3, CTDP1, DNAJC6, DUSP1, DUSP14,
DUSP19, DUSP2, DUSP21, DUSP22, DUSP4, DUSP6, DUSP8, DUSP9, DXO, ENOPH1, EPM2A, EYA1, EYA2, EYA3, EYA4, G6PC1, G6PC2, G6PC3, GAK, HDDC2, HTT, ILKAP, IMPA1, IMPA2, INPP1,
INPP4A, INPP4B, LCK, LOC100683481, LOC102151298, LOC106559724, LPIN1, LPIN2, LPIN3, MTM1, MTMR1, MTMR14, MTMR2, MTMR3, MTMR4, MTMR6, MTMR7, NOCT, NT5C1A, NT5C1B, NT5C2, NT5C3A, NT5E, NT5M, PALD1,
PDP1, PDP2, PFKFB1, PFKFB2, PFKFB3, PFKFB4, PGAM5, PHLPP1, PHPT1, PIP4P1, PIP4P2, PLPP1, PLPP2, PLPP3, PLPP4, PLPP5, PLPP6, PLPP7, PLPPR1, PLPPR2, PLPPR3, PLPPR4, PLPPR5, PNKP, PP2D1,
PPEF1, PPEF2, PPM1A, PPM1B, PPM1D, PPM1E, PPM1F, PPM1G, PPM1H, PPM1J, PPM1K, PPM1L, PPM1M, PPM1N, PPP1CB, PPP1CC, PPP1R3D, PPP1R3E, PPP2CA, PPP2CB, PPP3CA, PPP3CB, PPP3CC, PPP4C, PPP5C,
PPP6C, PPTC7, PSPH, PTPMT1, PTPN1, PTPN11, PTPN12, PTPN13, PTPN14, PTPN2, PTPN20, PTPN21, PTPN22, PTPN23, PTPN3, PTPN4, PTPN5, PTPN6, PTPN7, PTPN9, PTPRA, PTPRB, PTPRC, PTPRD, PTPRE,
PTPRF, PTPRG, PTPRH, PTPRK, PTPRM, PTPRN, PTPRO, PTPRQ, PTPRR, PTPRS, PTPRT, PTPRU, PTPRV, PTPRZ1, RNGTT, RPAP2, RPRD1A, RPRD1B, SGPP1, SGPP2, SSU72, STYXL2, TAB1, TIGAR, TIMM50,
TNS1, TNS2, TNS3, UBASH3B, UBLCP1
